# immunodeficiency 52

Organism: Rattus norvegicus
Source: Alliance of Genome Resources disease annotations
Evidence codes: IEA electronic annotation

A T cell deficiency characterized by onset of severe recurrent infections in infancy and a defect in T-cell receptor signaling resulting in variable immunological disorders that has material basis in homozygous or compound heterozygous mutation in LAT on chromosome 16p11.2.

Associated genes (1):
- Lat (linker for activation of T cells): implicated via orthology, IEA based on LAT (Hsa)

Identifier: DOID:0111983
Synonyms: IMD52; severe combined immunodeficiency due to LAT deficiency
Parent terms: is a autosomal recessive disease; is a T cell deficiency
